# fermentative growth: decreased (xylose)

Organism: Saccharomyces cerevisiae S288C
Source: Saccharomyces Genome Database phenotype annotations

Genes whose perturbation gives this phenotype (1):
- GRE3 (trifunctional aldehyde reductase/xylose reductase/glucose 1-dehydrogenase (NADP(+))): null, classical genetics, Note that this was done in an XDH1 positive strain; most lab strains are xdh1 negative PMID:20485559

Parent terms: is a fermentative growth: decreased
